Gene set: TEDATIOXETINE
Species: Homo sapiens
Database: Harmonizome dataset DGIdb Drug Targets 2026
Link: https://dgidb.org/results?searchType=drug&searchTerms=TEDATIOXETINE
Set type: drug
Association: protein-drug associations by data aggregation and curation
Measurement: association by data aggregation

Genes (11):
- HTR3A (5-hydroxytryptamine receptor 3A)
- HTR3D (5-hydroxytryptamine receptor 3D)
- HTR3E (5-hydroxytryptamine receptor 3E)
- HTR3C (5-hydroxytryptamine receptor 3C)
- HTR3B (5-hydroxytryptamine receptor 3B)
- HTR2C (5-hydroxytryptamine receptor 2C)
- SLC6A3 (solute carrier family 6 member 3)
- SLC6A4 (solute carrier family 6 member 4)
- ADRA1A (adrenoceptor alpha 1A)
- SLC6A2 (solute carrier family 6 member 2)
- HTR2A (5-hydroxytryptamine receptor 2A)
